lamina propria of vagina
Mus musculus, Alliance of Genome Resources curated wild-type expression

The lamina propria of vagina (TS:24-TS:28) is the connective tissue layer located between the epithelial layer and the muscular layer of the vagina.

Identifier: EMAPA:35902
Parent terms: part of vagina
Child terms with annotated genes: lamina propria of sinovaginal bulb (44); lamina propria of upper vagina (48)
Aspect: anatomical structure

Genes expressed here (4):
- Gsk3b (glycogen synthase kinase 3 beta): (TS28, knock-in reporter)
- Gaa (glucosidase, alpha, acid): (TS28, RNA in situ) PMID:10233847
- Atp8a1 (ATPase phospholipid transporting 8A1): (TS28, knock-in reporter)
- Axl (AXL receptor tyrosine kinase): (TS28, knock-in reporter)

Further genes annotated to more specific terms (53):
- Rnf187 (ring finger protein 187)
- Dnmt3b (DNA methyltransferase 3B)
- Pdgfrb (platelet derived growth factor receptor, beta polypeptide)
- Fgf9 (fibroblast growth factor 9)
- Snai2 (snail family zinc finger 2)
- Ddr2 (discoidin domain receptor family, member 2)
- Wnt6 (WNT family member 6)
- Snai1 (snail family zinc finger 1)
- Axin2 (axin 2)
- Adgre1 (adhesion G protein-coupled receptor E1)
- Fgf10 (fibroblast growth factor 10)
- Mif (macrophage migration inhibitory factor (glycosylation-inhibiting factor))
- Dnmt1 (DNA methyltransferase 1)
- Wdr77 (WD repeat domain 77)
- Fzd7 (frizzled class receptor 7)
- Sulf2 (sulfatase 2)
- Actg2 (actin, gamma 2, smooth muscle, enteric)
- Ror2 (receptor tyrosine kinase-like orphan receptor 2)
- Etv1 (ets variant 1)
- Wif1 (Wnt inhibitory factor 1)
- Amhr2 (anti-Mullerian hormone type 2 receptor)
- Wnt5a (WNT family member 5A)
- Twist2 (twist basic helix-loop-helix transcription factor 2)
- Wnt3a (WNT family member 3A)
- Kdm1a (lysine (K)-specific demethylase 1A)
- Pelo (pelota mRNA surveillance and ribosome rescue factor)
- Rspo3 (R-spondin 3)
- Lef1 (lymphoid enhancer binding factor 1)
- Zeb2 (zinc finger E-box binding homeobox 2)
- Gata2 (GATA binding protein 2)
- Ilf3 (interleukin enhancer binding factor 3)
- Bmp2 (bone morphogenetic protein 2)
- Frzb (frizzled-related protein)
- Wnt5b (WNT family member 5B)
- Wt1 (WT1 transcription factor)
- Dnmt3a (DNA methyltransferase 3A)
- Wnt9a (WNT family member 9A)
- Jag1 (jagged 1)
- Wnt2 (WNT family member 2)
- Rspo1 (R-spondin 1)
- Srd5a2 (steroid 5 alpha-reductase 2)
- Cd44 (CD44 antigen)
- Twist1 (twist basic helix-loop-helix transcription factor 1)
- Mbd2 (methyl-CpG binding domain protein 2)
- Ar (androgen receptor)
- Rspo4 (R-spondin 4)
- Itga4 (integrin alpha 4)
- Crabp1 (cellular retinoic acid binding protein I)
- Itga6 (integrin alpha 6)
- Bmi1 (Bmi1 proto-oncogene, polycomb ring finger)
- Wnt2b (wingless-type MMTV integration siteWNT)
- Ror1 (receptor tyrosine kinase-like orphan receptor 1)
- Foxf1 (forkhead box F1)
